Organism: Rattus norvegicus
Source: Gene Ontology annotations
Aspect: biological process
Evidence codes: IBA biological aspect of ancestor; IEA electronic annotation; ISO sequence orthology

Genes annotated directly (5):
- Agxt (alanine--glyoxylate aminotransferase): involved in, ISO
- Cbs (cystathionine beta synthase): involved in, IEA; ISO
- Sds (serine dehydratase): involved in, IBA; ISO
- Shmt1 (serine hydroxymethyltransferase 1): involved in, ISO
- Shmt2 (serine hydroxymethyltransferase 2): involved in, ISO

GO term: L-serine catabolic process
The chemical reactions and pathways resulting in the breakdown of L-serine.
Identifier: GO:0006565
Synonyms: L-serine breakdown; L-serine catabolism; L-serine degradation
Parent terms: is a L-serine metabolic process; is a amino acid catabolic process; is a proteinogenic amino acid catabolic process
